# PMC11648501-evcna-2-3-202-SupplementaryMaterials.pdf-44-GATA3_GATA3

Organism: Homo sapiens
Source: Harmonizome dataset Rummagene Transcription Factor Associations 2026
Set type: transcription factor
Association: gene-transcription factor associations from automated text-mining of biomedical literature
Measurement: association by text-mining

Genes (32):
GATA4 GATA6 GCM1 GDAP1 GDF5 GEMIN4 GFRA3 GIT1 GJA1 GLI1 GLI2 GLS2 GLUL GMFB GNA13 GNAI1 GNAI2 GNAI3 GOLM1 GOLPH3 GP1BA GPC1 GPD1L GPR137B GPR78
GPR85 GRB10 GRB2 GRIN2A GRM4 GRM7 GSK3B

Study: PMC11648501
